Term: epididymis
Species: Sus scrofa
Database: TISSUES (Jensen lab), knowledge channel; confidence from 1 to 5
Description: A system of ductules emerging posteriorly from the testis that holds sperm during maturation and that forms a tangled mass before uniting into a single coiled duct which is continuous with the vas deferens.
Identifier: BTO:0000408
Parent terms: is a internal male genital organ
Aspect: BrendaTissueOBO

Genes annotated directly: confidence 4, UniProtKB-RC (9):
- GPX5 (glutathione peroxidase 5)
- CTSV (cathepsin V)
- HEXB (hexosaminidase subunit beta)
- WFDC2 (WAP four-disulfide core domain 2)
- NPC2 (NPC intracellular cholesterol transporter 2)
- RNASE10 (ribonuclease A family member 10 (inactive))
- SRD5A2 (steroid 5 alpha-reductase 2)
- ELSPBP1 (epididymal sperm binding protein 1)
- MAN2B2 (mannosidase alpha class 2B member 2)
